negative regulation of fatty acid metabolic process
Homo sapiens, miEAA, miRPathDB GO Biological process mature

microRNAs (8):
- hsa-miR-34a-5p
- hsa-miR-34a-3p
- hsa-miR-126-3p
- hsa-miR-10b-5p
- hsa-miR-133b
- hsa-miR-138-5p
- hsa-miR-22-3p
- hsa-miR-422a
